# Biomineralization

Organism: Homo sapiens
Source: Human Protein Atlas

Genes (32):
ALPL AMBN AMELX AMELY AMTN ASPN BGLAP CNNM4 DMP1 DSPP ECM1 ENAM ENPP1 FAM20A FAM20C HTN1 HTN3 IBSP ITGB1BP1 KLK4 MEPE ODAM OTOP1 PHEX SACK1H
SPP1 SRGN STATH TFIP11 TMEM119 TUFT1 WDR72
